# regulation of arginine biosynthetic process

Organism: Candida tropicalis MYA-3404
Source: Gene Ontology annotations
Aspect: biological process
Evidence codes: IEA electronic annotation

Any process that modulates the frequency, rate or extent of arginine biosynthetic process.

Genes annotated directly (2):
- DAL81 (Dal81p): acts upstream of or within, IEA
- STP2 (Stp2p): acts upstream of or within, IEA

Identifier: GO:1900079
Synonyms: regulation of arginine anabolism; regulation of arginine biosynthesis; regulation of arginine formation; regulation of arginine synthesis
Parent terms: is a regulation of small molecule metabolic process; is a regulation of amino acid biosynthetic process
Regulates: regulates L-arginine biosynthetic process
